Organism: Homo sapiens
Source: Human Phenotype Ontology gene annotations

Genes with this phenotype in their diseases (1):
- TRPV3 (transient receptor potential cation channel subfamily V member 3): Olmsted syndrome 1 (OMIM:614594, 6/6)

Further genes annotated to more specific terms (2):
- KRT16 (keratin 16)
- PERP (p53 apoptosis effector related to PMP22)

Phenotype: Periorificial hyperkeratosis
Scaling and overgrowth of horny tissue of the skin surrounding body orifices (including peri-auricular, peri-oral, peri-anal areas.
Identifier: HP:0034521
Parent terms: is a Hyperkeratosis
Child terms with annotated genes: Perioral hyperkeratosis (2)
